Organism: Drosophila melanogaster
Source: Alliance of Genome Resources curated wild-type expression

Genes expressed here (1):
- ple (pale): (adult stage, in situ reporter) PMID:19597562

Structure: superior posterior slope
Superior (dorsal) part of the posterior slope. It lies behind the great commissure, gorget and vest and below the inferior clamp and inferior bridge. It has no clear glial boundary with the surrounding neuropils.
Identifier: FBbt:00045040
Synonyms: dorsal postcommissural VMC; SPS; VMCpod
Parent terms: is a synaptic neuropil subdomain; part of posterior slope
